# outer membrane

Organism: Homo sapiens
Source: Gene Ontology annotations
Aspect: cellular component
Evidence codes: IEA electronic annotation; NAS non-traceable author statement; TAS traceable author statement

The external membrane of Gram-negative bacteria or certain organelles such as mitochondria and chloroplasts; freely permeable to most ions and metabolites.

Genes annotated directly (3):
- ANKH (ANKH inorganic pyrophosphate transport regulator): located in, TAS PMID:11326272
- SAMM50 (SAMM50 sorting and assembly machinery component): located in, IEA
- SLC24A1 (solute carrier family 24 member 1): located in, NAS PMID:9856482

Further genes annotated to more specific terms (271):
GPAM, RAB32, MARCHF5, C11orf65, MTFR1L, DHCR7, RPS27A, CISD1, SERAC1, WASF1, DAO, TRAPPC2B, CHDH, MTCH1, RPS6KB1, RMDN3, RSAD2, SLC29A3, MFF, TMEM109, TSPO, TSPO2, CCDC127, SYNE3, ACACB,
OPA1, BNIP1, BCL2L11, LTC4S, BCL2A1, UGT2B28, NUTF2, SH3GLB1, PLEC, GDAP1, ITPR3, LPIN1, SYNE4, PPTC7, CHCHD6, MGST3, PHB2, DMD, MYOC, MTCH2, BID, KRAS, NME4, SEPTIN4, DMPK,
CPT1A, COASY, NAV3, GHRHR, DELE1, TMEM53, MTERF3, MIEF1, SLC22A3, SPATA19, MIGA2, ENO1, EPHA4, MIMS2, HSPA9, MUL1, MTARC2, ATF2, SLC44A1, MGARP, VAMP1, PPP1R15A, MAPKAP1, MTX2, BCL2,
UBB, GUCY2F, TOMM6, HKDC1, ACSL3, ITPRIP, PINK1, ULK1, ARMCX6, MICOS13, BAD, TOMM40L, PI4KB, STMP1, MICOS10, FATE1, VPS13D, BNIP3L, KASH5, SOX10, SNN, TOMM40, TOMM70, NIPSNAP2, VDAC1,
GK3, AMBRA1, SLC11A2, CISD2, PGAM5, ACSL6, NEU4, ZNFX1, UBC, SYNE2, QTRT1, CYB5B, MLXIP, THG1L, SLC44A2, IFI6, PRNP, PTGS2, STAR, RHOD, CPT1B, PGR, STING1, RAC2, RHOT2,
PDE2A, AGK, CYB5R3, BOK, AKAP1, MTARC1, SLC22A4, MIGA1, GUCY2D, TRIM14, GPR35, TOMM34, FUNDC2, ACSL1, APOO, TUFM, ARMCX1, MT3, ASS1, APOOL, MOAP1, PPP1CC, HINT2, UBA52, GCK,
MSTO1, HMOX1, MAOA, PSEN1, MTX1, KMO, GK2, SNCA, MTX3, SLC8A3, TOMM20L, BAK1, SMPD4, MAVS, VAT1, BBC3, MAOB, EXD2, PLD6, ABCB6, ARMCX2, GRK2, TOMM5, BECN1, TOMM20,
COX14, QTRT2, BCL2L1, VDAC2, PTRH2, BPHL, CPTP, BMF, SPATA18, TOMM22, USP30, RAB11FIP5, DNM1L, MTOR, AIFM2, RAF1, PMAIP1, CLMN, FUNDC1, PLA2G2A, MISFA, ANGEL1, SPIRE1, ACSL4, NLRX1,
MFN1, HK1, STARD7, BCL2L2, SIGMAR1, CHCHD3, LRPPRC, RNF185, RETSAT, HAX1, BAX, RHOT1, SYNJ2BP, EMD, FOXO3, HK3, AGPAT5, CNR1, TRAF3IP3, SLC25A46, DNAJC11, MGST1, RTN4IP1, PGRMC1, CYP27B1,
BRI3BP, MYO19, VDAC3, UFL1, MIEF2, SARM1, A0ABJ7H8I7, BCL2L10, CASP8, BNIP3, SMIM26, VPS13A, PIGBOS1, PRKN, ACSL5, HADHB, IMMT, NME3, MFN2, GK, SPART, TAFAZZIN, MCL1, HK2, SYNE1,
SLC25A47, ATAD1, IFI27, GPAT2, VPS13C, ARMCX3, PPP2R2B, ARMC10, TRABD, CYB5A, AGPAT4, FIS1, TIGAR, DCAKD, ARMC12, FBXL4, ARMC1, LETMD1, LRRK2, TOMM7, SFXN2

Identifier: GO:0019867
Parent terms: is a membrane
Child terms with annotated genes: organelle outer membrane (272)
